Enterocytes, Small intestine
Homo sapiens, singleCellBase

Papers: Human Intestinal Organoids Maintain Self-Renewal Capacity and Cellular Diversity in Niche-Inspired Culture Condition
Tissue: Small intestine

Markers, PMID 30526881 (2):
- FABP1 (fatty acid binding protein 1)
- KRT19 (keratin 19)
